# RCN2

Organism: Homo sapiens
Source: miEAA, miRTarBase mature

microRNAs (13):
- hsa-miR-100-5p
- hsa-miR-155-5p
- hsa-miR-183-5p
- hsa-miR-1910-3p
- hsa-miR-26b-5p
- hsa-miR-3612
- hsa-miR-375-3p
- hsa-miR-4327
- hsa-miR-4695-5p
- hsa-miR-650
- hsa-miR-6511a-5p
- hsa-miR-6840-3p
- hsa-miR-99a-5p
